Gene set: SETDB1-19884257-MESC-mouse
Species: Mus musculus (genes given as human orthologs)
Database: Harmonizome dataset ChEA Transcription Factor Binding Site Profiles
Study: PMID:19884257
Set type: transcription factor binding site profile
Association: gene-transcription factor binding site profile associations from low-throughput or high-throughput transcription factor functional studies
Measurement: association by data aggregation

Genes (2057):
AANAT, AARS2, AASDHPPT, ABAT, ABCA3, ABCA6, ABCA9, ABCB11, ABCB4, ABCB8, ABCB9, ABCD2, ABHD2, ABO, ABTB2, ABTB3, ACAD8, ACAD9, ACADL, ACADS, ACBD4, ACBD6, ACIN1, ACOD1, ACOT4,
ACOT6, ACR, ACRV1, ACSBG1, ACSBG2, ACTG1, ACTR10, ACTR2, ACVR1C, ACYP2, ADAM17, ADAM20, ADAM7, ADAMTS7, ADAMTSL5, ADCY4, ADGRF2P, ADGRL1, ADGRL2, ADNP, ADPRS, ADRA1A, ADRA1D, ADRB3, ADRM1,
AFAP1L2, AFTPH, AGA, AGGF1, AGPAT4, AGPAT5, AGRN, AHCTF1, AHI1, AIDA, AIP, AIRE, AIRN, AK2, AKAP10, AKAP19, AKNA, AKR1D1, ALDH16A1, ALDH3A2, ALDH4A1, ALDH9A1, ALG8, ALK, ALKBH1,
ALKBH8, ALOX15, ALOX5AP, ALOXE3, ALS2, AMER3, AMFR, AMZ1, AMZ2, ANAPC2, ANKLE1, ANKRD10, ANKRD13B, ANKRD28, ANKRD33, ANKRD37, ANKRD6, ANKRD63, ANKRD9, ANO1, ANO10, ANXA10, AP1G1, AP4E1, AP4S1,
APBA1, APBB1IP, APBB2, APC, API5, APLP1, APOA1, ARAP1, ARHGAP17, ARHGAP18, ARHGAP22, ARHGAP27, ARHGEF10L, ARHGEF11, ARHGEF19, ARHGEF3, ARHGEF37, ARID3A, ARK2N, ARL14EPL, ARL15, ARL4C, ARL6IP1, ARMC1, ARMC12,
ARMC9, ARMH3, ARMH4, ARNT, ARNT2, ARPP19, ARRDC2, ASB14, ASB16, ASB6, ASCL2, ASF1B, ASIC2, ASPNAT, ASXL2, ATCAY, ATF1, ATF4, ATF7IP, ATG101, ATG16L2, ATG5, ATOH1, ATOH7, ATP13A4,
ATP1B3, ATP23, ATP5MC2, ATP5PO, ATP6V0D1, ATP6V1C1, ATP6V1D, ATP6V1F, ATP6V1G3, ATP8B2, ATP9A, ATXN1, AUH, AXDND1, AZI2, B3GNT9, B4GALNT1, B4GALT4, BACH1, BAHCC1, BAHD1, BAMBI, BARHL2, BARX1, BBS4,
BCAN, BCAS2, BCL10, BCL11A, BCL2A1, BCL3, BCL6, BCL9, BCOR, BDH1, BDKRB1, BEST2, BFSP2, BGLAP, BICD1, BIN1, BIRC3, BIRC6, BLCAP, BMI1, BMP6, BMS1, BOC, BOLL, BPNT2,
BPTF, BRD3, BRD7, BRDT, BRF2, BRME1, BRMS1L, BTBD17, BZW1, C10orf120, C19orf12, C1QL4, C1QTNF7, C1QTNF9, C1S, C20orf96, C3orf38, C4B, C5AR1, C5orf22, C6, C6orf15, C8A, C8orf34, CA7,
CACNB3, CALCOCO1, CALD1, CALM1, CAMK1G, CAMKMT, CAPN10, CAPN11, CAPN9, CAPNS1, CARMIL3, CASP8, CASQ2, CBLN3, CBLN4, CBR3, CBR4, CBX4, CBX7, CBX8, CCDC102A, CCDC110, CCDC124, CCDC158, CCDC184,
CCDC28A, CCDC57, CCDC66, CCDC8, CCL1, CCL26, CCN2, CCND3, CCNE2, CCNH, CCNY, CCR1, CCR10, CCT6B, CD24, CD244, CD320, CD47, CD52, CD63, CD8A, CDC37, CDH1, CDH11, CDH15,
CDH22, CDH23, CDH3, CDH4, CDIP1, CDK6, CDK8, CDKL4, CDKN2C, CDS2, CDSN, CDT1, CDV3, CDX2, CEACAM1, CEBPE, CELSR2, CENPA, CENPE, CENPF, CENPM, CENPW, CEP126, CEP135, CEP164,
CEP170B, CEP20, CEP295, CEP295NL, CEP57L1, CEP70, CERK, CES3, CES5A, CETN1, CETN3, CFAP100, CFAP126, CFAP36, CFAP57, CFAP77, CFAP96, CFP, CGGBP1, CGN, CHAC2, CHCHD7, CHD4, CHD5, CHD9,
CHP2, CHPF, CHRNA10, CHRNA4, CHST10, CHST2, CHST3, CHST5, CHST8, CIART, CIBAR2, CILK1, CIMIP6, CIRBP, CIT, CLASP2, CLCA4, CLCN2, CLEC12A, CLEC2D, CLEC3B, CLGN, CLK3, CLMP, CLN6,
CLPB, CLPSL2, CLRN3, CLU, CLVS2, CMC1, CMC2, CMKLR1, CMTM3, CMTM6, CNP, CNPPD1, COA5, COG2, COG3, COL14A1, COL16A1, COL18A1, COL19A1, COL1A1, COL26A1, COL4A1, COL5A3, COMMD4, COMT,
COMTD1, COPS7A, COQ2, COQ7, CORO1C, COX16, COX20, COX4I2, COX6C, COXFA4L2, CPAP, CPE, CPN2, CPNE5, CPQ, CPXM1, CREBL2, CRHR1, CRIPT, CRISP1, CRKL, CRLF2, CROCC, CROT, CRTC1,
CRY1, CRYBB3, CSRNP3, CSRP2, CST3, CST5, CSTA, CTBP2, CTCFL, CTIF, CTNND1, CTRB1, CTSG, CTSH, CUX2, CWC22, CXCL17, CYB5A, CYB5R3, CYGB, CYP20A1, CYP26C1, CYP2B6, CYP2R1, CYP3A5,
CYP4F8, CYP4X1, CYTH2, CYTH3, CYTL1, DACT1, DAPP1, DAZL, DCLK2, DCLK3, DCLRE1A, DCP2, DDB2, DDX11, DDX21, DDX47, DEF8, DEGS1, DENND10, DENND2B, DENND6B, DEPDC1, DESI2, DGKI, DHCR24,
DHRS13, DHRS2, DHRS7, DHX36, DHX8, DISP2, DISP3, DKK3, DLGAP2, DLX1, DLX5, DLX6, DMAC1, DMD, DMP1, DMRT3, DMRTA2, DMRTC2, DNAAF19, DNAAF6, DNAH8, DNAH9, DNAI3, DNAJC11, DNAJC5,
DNAJC9, DNASE2, DNM1L, DNMT3B, DOCK9, DPCD, DPEP1, DPEP3, DRD5, DSG2, DSG3, DSPP, DTNB, DTNBP1, DTWD1, DUSP1, DUT, DYNLRB2, DYRK3, EBF1, EBF2, EBF3, EBF4, EBNA1BP2, ECHDC2,
ECRG4, EDNRB, EFCAB14, EGLN1, EGLN3, EGR3, EID2, EIF1, EIF2B4, EIF4B, EIF4G3, EIF5A2, ELFN2, ELK1, ELL2, ELMOD1, ELOB, ELOVL6, EML6, ENAH, ENC1, ENDOG, ENPP7, EOMES, EPB41,
EPB41L4A, EPCIP, EPHA2, EPHX1, EPHX2, EPM2AIP1, EPS8, EPS8L3, ERC2, ERCC4, ERMARD, ESAM, ESD, ETAA1, ETFB, EVX1, EVX2, EXD1, EXOC3L4, EXOSC8, EXT2, EYA1, EZR, F2RL1, F5,
FAAH, FAAP20, FABP6, FAH, FAHD1, FAM13C, FAM167A, FAM178B, FAM184A, FAM216B, FAM221A, FAM241A, FANCG, FAR1, FBLN1, FBP2, FBXL21P, FBXL22, FBXL4, FBXO17, FBXO2, FBXO30, FBXO32, FBXO33, FBXO46,
FBXO7, FCGBP, FCGR1A, FCGR2A, FCHO1, FDXACB1, FEN1, FERMT2, FEV, FEZ1, FGD2, FGF16, FGF5, FGFBP3, FGG, FIGLA, FIGNL1, FILIP1, FIP1L1, FITM2, FKBP2, FKBP4, FKBP6, FLACC1, FMNL1,
FNBP1L, FNDC10, FNDC3B, FNDC9, FNTA, FOXA1, FOXA2, FOXF1, FOXF2, FOXG1, FOXL2, FOXN2, FOXO3, FPGS, FRMD4A, FRMD4B, FRMD5, FSCN2, FSD1L, FSHB, FUCA1, FUNDC1, FUZ, FXYD6, FYTTD1,
G3BP1, GAL3ST3, GALNT1, GALNT10, GALNT5, GALR3, GAPT, GARIN2, GAS2L3, GASK1B, GATA6, GBP3, GBP4, GBP6, GBX1, GCK, GCM1, GCOM1, GDF1, GDF15, GDF7, GDI2, GDPD4, GET1, GET4,
GFAP, GFM1, GFRA2, GGCX, GHITM, GINS4, GIPR, GLB1, GLDC, GLI2, GLIPR2, GLP1R, GLRX3, GLT1D1, GMPPA, GNA11, GNA12, GNAI1, GNAQ, GNAS, GNAS-AS1, GNAT1, GNAZ, GNPNAT1, GOLGA7,
GOT2, GPA33, GPAT2, GPM6A, GPR135, GPR158, GPR176, GPR20, GPR27, GPR75, GPR84, GPRC5B, GPRIN3, GRB10, GRHPR, GRIP1, GRK6, GRXCR2, GSDMA, GSDMC, GSDME, GSE1, GSTA4, GSTO2, GSTP1,
GSTT2, GTF2E1, GTF2IRD1, GTF3C3, GTF3C5, GTSF1L, GUCA2A, GUCY1A2, GUCY1B2, GUCY2F, GUCY2GP, GYS2, GZMH, H1-10, H1-2, H1-7, H19, HABP4, HADHA, HAL, HAND2, HAUS4, HBP1, HBQ1, HCN2,
HDAC2, HDIP1, HEATR6, HELZ, HENMT1, HEPACAM2, HERPUD1, HEXA, HIF1AN, HIVEP2, HLA-A, HLA-DMA, HLA-DRA, HLF, HLX, HMGA1, HMGA2, HMGCS2, HMX1, HMX2, HOGA1, HOOK2, HORMAD1, HOXA11, HOXA2,
HOXA5, HOXA9, HOXB13, HOXB2, HOXB3, HOXB4, HOXB6, HOXB7, HOXB8, HOXC11, HOXC5, HOXC8, HOXC9, HOXD11, HOXD13, HOXD3, HOXD4, HPF1, HPS3, HRC, HRK, HS6ST1, HSPA8, HSPE1, HTR1B,
HTR5A, HTT, HUNK, ID2, IDE, IDI1, IER2, IER5L, IFI30, IFITM3, IFNGR2, IFT70A, IGF1R, IGF2, IGF2R, IGLL1, IHO1, IL1B, IL20RB, IL22RA1, IL2RA, IL36B, IL5, IL7, IL9R,
IMMP2L, IMPACT, INF2, ING4, INPP5A, INSL3, INSYN1, IPO5, IQCF3, IQCF6, IQSEC1, IRAK2, IRAK3, IRF2BP1, IRGC, IRS1, IRX1, IRX2, IRX3, IRX4, IRX5, IRX6, ITGA11, ITGA3, ITGA6,
ITGB5, ITGBL1, ITM2C, ITPRID1, ITSN2, JAG2, JAM2, JPH2, JPH3, JPH4, JSRP1, KANK1, KANK4, KAT6A, KAT6B, KAZALD1, KBTBD12, KBTBD13, KBTBD6, KCNA5, KCNAB2, KCNAB3, KCNH1, KCNJ1, KCNJ9,
KCNK12, KCNK15, KCNK18, KCNK2, KCNK6, KCNK9, KCNMB4, KCNQ1OT1, KCNQ4, KCTD1, KCTD13, KCTD15, KDELR1, KDM3B, KDM4C, KEAP1, KHDC1L, KHDC4, KIAA1549L, KIF16B, KIF17, KIF23, KIF26A, KIF26B, KIF2C,
KIF5B, KIFAP3, KIR3DL2, KIRREL1, KIRREL3, KLF1, KLF5, KLHDC9, KLHL12, KLHL20, KLHL24, KLHL25, KLHL28, KLHL31, KLHL7, KLHL8, KLHL9, KLK1, KLK3, KLRB1, KMT2A, KMT5B, KNG1, KPNA7, KRT86,
KY, KYAT3, L2HGDH, LAIR1, LAMA1, LAMA5, LAPTM4B, LARGE1, LARP1B, LBH, LBR, LCORL, LDHAL6B, LEF1, LEFTY1, LEMD1, LEMD2, LEP, LETM2, LGALS7, LHFPL2, LHFPL7, LHX2, LHX4, LHX5,
LHX8, LIF, LIG1, LILRA5, LIMA1, LINGO1, LMO1, LMO2, LMO4, LMOD2, LMTK1, LMX1B, LNPEP, LOC101928761, LOC728392, LONRF2, LOXL1, LPP, LRAT, LRFN2, LRIF1, LRP2, LRP2BP, LRRC27, LRRC28,
LRRC34, LRRC39, LRRC59, LRRC8A, LRRC8B, LRRC8D, LRRK2, LSM11, LSM6, LSR, LTB, LTBP2, LTBP4, LUC7L, LY6E, LY6K, LYL1, LYRM2, LZTS1, MAEL, MAFK, MAGEB16, MALAT1, MALT1, MAML3,
MAN1A2, MAN2B2, MANBAL, MAP10, MAP1LC3B, MAP3K1, MAP3K4, MAP3K8, MAP3K9, MAP4K4, MAP7, MAPK1, MARS2, MASP2, MATCAP1, MBD1, MBOAT1, MBP, MCC, MCM3, MCM3AP, MCOLN2, MDGA1, MEAK7, MECOM,
MED24, MED4, MEF2A, MEG3, MEI4, MEIOC, MEIS2, MEP1B, MEST, METTL13, MEX3A, MEX3D, MFAP1, MFAP2, MFN1, MFN2, MFSD6L, MGA, MICAL2, MICB, MICU1, MICU2, MIEN1, MIER3, MIGA1,
MINDY3, MIS18A, MIS18BP1, MISP, MITF, MKI67, MKRN1, MKRN3, MLH3, MMP19, MMP2, MMRN2, MOCS1, MOGAT1, MON2, MORC3, MOS, MOV10L1, MRAP2, MRAS, MRGPRE, MRPL34, MRPL39, MRPL40, MRPL44,
MRPS10, MRPS2, MRPS28, MRS2, MS4A13, MSH2, MSH6, MSI2, MST1R, MSTO1, MSX2, MTARC1, MTCL1, MTDH, MTF1, MTG1, MTHFD1L, MTHFD2L, MTMR2, MTMR7, MTNR1A, MTR, MTUS2, MUC6, MUL1,
MVK, MYBPC3, MYCL, MYEF2, MYH3, MYL9, MYO18A, MYO1F, MYO3B, MYO5B, MYOD1, MYOG, MZB1, NAA30, NAB2, NABP2, NAIP, NANOG, NAP1L5, NAPRT, NAT8B, NBR1, NCAPG, NCAPG2, NCAPH,
NCF1, NCF4, NCOA3, NCS1, NDUFAF4, NDUFB3, NDUFB4, NDUFB6, NDUFB7, NECAB1, NECAB2, NECTIN3, NEDD1, NEFM, NELFA, NEMF, NEMP1, NENF, NES, NETO2, NEUROG1, NFAM1, NFATC4, NFIX, NFKB1,
NFKBIA, NFKBIZ, NHLRC1, NHSL1, NIBAN2, NID2, NINJ1, NIPSNAP2, NKX2-1, NKX2-2, NKX2-3, NKX2-8, NLRP3, NLRP9, NMNAT2, NNAT, NOAZFP, NOC4L, NOD1, NOL10, NOM1, NOPCHAP1, NOS1AP, NOS3, NOSIP,
NOTUM, NPAS1, NPAS3, NPC1L1, NPHP4, NPR3, NPTX2, NR1D2, NR2E1, NR2F2, NR2F6, NR3C1, NR4A2, NR5A2, NRBF2, NRN1, NRXN1, NSFL1C, NSMCE1, NSUN7, NT5DC1, NTN5, NTNG2, NUAK2, NUDT1,
NUDT9, NUF2, NUMBL, NUP133, NUP153, NUP42, NUP50, NUS1, NXPH3, NXPH4, OBI1, OCSTAMP, ODC1, OIT3, OLFML2B, ONECUT2, ONECUT3, OPALIN, OR11G2, OR1J1, OR1J2, OR1M1, OR2T4, OR4B1, OR4C13,
OR5AU1, OR6C6, OR6C74, OR6C76, OR7A17, OR7C2, OR7G3, OR8B4, OR8B8, OR8G2P, ORAI1, ORC2, OS9, OSBPL1A, OSGEP, OSR1, OSR2, OSTM1, OTP, OTX1, OTX2, OXA1L, OXTR, P4HA1, PACSIN1,
PADI3, PAH, PALLD, PALM2AKAP2, PANK4, PAQR9, PARD6B, PARL, PARP11, PATZ1, PAX2, PAX3, PAX6, PAX7, PAX9, PCBP3, PCDH7, PCDHB1, PCDHB14, PCDHB15, PCDHGA12, PCED1A, PCLO, PCMTD1, PCYOX1L,
PDC, PDCD1, PDE2A, PDE4DIP, PDE7A, PDE8A, PDLIM2, PDP2, PDRG1, PDX1, PDYN, PECR, PEG10, PEG3, PELI3, PFN1, PFN2, PFN4, PGBD5, PGBDF, PGF, PGK1, PGLS, PGM1, PHC2,
PHLDA3, PHLDB3, PHTF1, PHYKPL, PIGT, PIGY, PILRA, PIM1, PINK1, PIP5K1C, PITPNB, PITX1, PITX2, PKDCC, PKN3, PKNOX1, PLA2G1B, PLA2G2D, PLA2G4C, PLA2G5, PLA2R1, PLAGL1, PLCB2, PLCXD3, PLD6,
PLEC, PLEKHF1, PLEKHG4, PLEKHG6, PLEKHO2, PLET1, PLIN3, PLOD2, PLPPR1, PLTP, PLXNB1, PLXNC1, PMM1, PNLIP, PNLIPRP2, PNO1, PNPLA1, PNPLA5, POC5, PODXL2, POGK, POLD2, POLR1B, POLR1F, POLR2J,
POLR3GL, POLR3K, POLRMT, POMGNT2, POMT2, POR, POU2F2, POU3F2, POU4F2, PP2D1, PPARD, PPCDC, PPID, PPIP5K1, PPM1B, PPP1R1B, PPP1R26, PPP1R3A, PPP1R3D, PPP1R8, PPP1R9A, PPP2R1A, PPP2R5C, PRAG1, PRDM12,
PRDM14, PRDM4, PRDM6, PRDX5, PRELID2, PREX2, PRKAR2B, PRKG1, PRLR, PROCR, PROKR2, PROS1, PROX1, PRPF38B, PRR14, PRR3, PRRC2B, PRSS1, PRSS3, PRSS50, PRSS54, PRX, PSAP, PSD2, PSEN2,
PSMD6, PSME1, PSME4, PSRC1, PTF1A, PTGDR2, PTGER1, PTGES2, PTGIS, PTH2, PTH2R, PTK2, PTPRS, PTS, PTTG1IP, PUM3, PXK, PXMP4, PXYLP1, PYGL, QRFP, RAB1A, RAB2A, RAB2B, RAB31,
RAB33B, RAB38, RAB44, RAB6B, RAC3, RACK1, RALBP1, RALY, RAP1GAP, RAPGEF1, RAPGEF3, RAPGEF4, RASAL1, RASD2, RASGRF1, RASGRF2, RASL11A, RASSF3, RAVER2, RAX, RB1CC1, RBFA, RBFOX2, RBM17, RBM19,
RBM34, RBM38, RBM6, RBPJ, RBPJL, RC3H1, RCAN1, RCBTB1, RDH13, RDH16, RDM1, RETREG1, REV3L, RFC5, RFLNA, RFNG, RFX7, RFXAP, RGCC, RGS20, RHBDD2, RHBDD3, RHOV, RIGI, RILP,
RIMBP3, RIMOC1, RING1, RMDN1, RMI1, RNASEH2A, RND1, RNF125, RNF130, RNF168, RNF17, RNF216, RNF220, RNGTT, RPAP3, RPE, RPF2, RPL10A, RPL26, RPL38, RPL39L, RPL7L1, RPLP0, RPN1, RPP14,
RPP21, RPP25, RPRM, RPS19BP1, RPS20, RPS27A, RPS6KB2, RPS8, RRN3, RRS1, RSAD1, RTCA, RTKN2, RTL1, RTL6, RTP3, RTRAF, RTTN, RUFY2, RUNX1T1, RUNX3, RUSC2, RWDD1, RYK, S100A14,
S100A9, S1PR3, SAFB2, SALL3, SAMD8, SAMTOR, SAP130, SAP25, SARAF, SATB2, SAYSD1, SC5D, SCAF11, SCAF4, SCAI, SCAMP2, SCAMP5, SCARF2, SCCPDH, SCD5, SCG3, SCGB3A1, SCHIP1, SCLY, SCN10A,
SCN3B, SCNN1G, SCOC, SCRN2, SCUBE1, SCYL1, SDC3, SDCBP, SDCCAG8, SEC16B, SEC22C, SEC24B, SEC24C, SEC63, SECISBP2L, SELENOF, SELENOK, SELENOT, SEMA5B, SEMA6A, SENP6, SENP7, SEPTIN8, SEPTIN9, SERHL,
SERP1, SERPINA1, SERPINB6, SERPINF1, SFMBT2, SFTPD, SGPL1, SH3BP5, SH3GL1, SH3GLB1, SH3PXD2B, SH3RF1, SHANK2, SHC3, SHCBP1L, SHISA2, SHISAL2B, SIRT1, SIRT5, SIX2, SIX3, SKA1, SKAP2, SKIDA1, SKOR1,
SLAMF6, SLC10A6, SLC12A8, SLC15A1, SLC16A11, SLC16A14, SLC16A8, SLC17A9, SLC19A1, SLC1A4, SLC1A5, SLC22A12, SLC22A13, SLC22A16, SLC22A2, SLC22A25, SLC25A19, SLC25A25, SLC25A31, SLC25A38, SLC25A40, SLC25A44, SLC25A46, SLC26A11, SLC26A8,
SLC28A1, SLC29A1, SLC2A7, SLC30A8, SLC33A1, SLC35B4, SLC35D3, SLC35E3, SLC35F1, SLC35F4, SLC35F6, SLC35G1, SLC37A1, SLC38A1, SLC38A10, SLC39A10, SLC3A2, SLC44A3, SLC44A4, SLC44A5, SLC45A4, SLC46A1, SLC46A2, SLC46A3, SLC47A1,
SLC48A1, SLC4A3, SLC66A3, SLC6A12, SLC6A15, SLC6A19, SLC7A3, SLC7A8, SLC9A8, SLCO1C1, SLCO2B1, SLPI, SLX4, SMARCA2, SMC3, SMG1, SMIM12, SMIM19, SMPDL3A, SMTN, SMUG1, SNAPC3, SNCG, SNF8, SNHG11,
SNHG7, SNN, SNORA74A, SNRPD2, SNRPN, SNTA1, SNX16, SNX18, SNX20, SNX29, SNX3, SNX31, SNX32, SNX6, SNX9, SOX1, SOX2, SOX21, SOX30, SOX9, SP3, SP5, SP8, SPACA1, SPACA7,
SPAG17, SPATA22, SPATA3, SPATS2, SPDEF, SPECC1L, SPEF2, SPIN1, SPIN2A, SPMIP3, SPMIP8, SPO11, SPOCK1, SPOCK2, SPOP, SPPL2A, SPPL2C, SPRY2, SPSB4, SQLE, SRD5A2, SREK1, SREK1IP1, SRGAP1, SRRM2,
SSBP4, SSC5D, SSR2, SST, ST3GAL4, STAC2, STAG1, STAG3, STAM, STARD5, STAT5A, STC1, STC2, STEAP4, STK17B, STK31, STK35, STK38, STMN1, STMN2, STN1, STOML1, STPG1, STPG2, STRA8,
STX11, STX16, STX4, STYXL2, SUGT1, SULF2, SULT1C2, SULT2A1, SUPT3H, SURF6, SUSD2, SVIL, SYCE1, SYCP1, SYCP2, SYN3, SYNC, SYNGR1, SYNM, SYT11, SYT15, SYT9, SYTL3, TAAR9, TAC4,
TACR2, TACSTD2, TAF1C, TAF5L, TAF7L, TAF8, TAFA5, TAGAP, TAMALIN, TAMM41, TANC2, TAS2R14, TAS2R39, TAS2R7, TBC1D7, TBCB, TBCEL, TBL1XR1, TBR1, TBX1, TBX15, TBX18, TBX20, TBX3, TC2N,
TCAM1P, TCEA2, TCEA3, TCEANC2, TCF15, TCP11, TCP11L1, TDRD12, TDRD7, TDRKH, TDRP, TEF, TENM4, TENT4A, TERC, TERF1, TERF2IP, TES, TESK1, TESMIN, TEX12, TEX2, TEX35, TFAP2A, TFAP2C,
TFAP4, TFDP2, TFEB, TGIF1, TH, THNSL1, THOC7, THOP1, THSD4, TIA1, TIAL1, TIAM1, TIFAB, TIMCC, TIMP4, TJP2, TLE4, TLE6, TLK2, TLN2, TLNRD1, TLR2, TMBIM6, TMC1, TMCO4,
TMED9, TMEM108, TMEM121, TMEM130, TMEM135, TMEM161B, TMEM17, TMEM201, TMEM220, TMEM232, TMEM233, TMEM242, TMEM243, TMEM252, TMEM253, TMEM270, TMEM38B, TMEM44, TMEM50B, TMEM54, TMEM64, TMEM81, TMOD3, TMPO, TMPRSS12,
TMPRSS13, TMX3, TNFAIP3, TNFRSF14, TNFRSF17, TNFRSF18, TNFRSF21, TNFSF11, TNNT2, TNPO1, TNRC18, TNRC6B, TNS3, TOM1L1, TOMM40, TOP1MT, TOR1B, TPD52, TPM1, TPM2, TPSAB1, TPT1P1, TRA2A, TRA2B, TRAF3,
TRAF3IP2, TRAF4, TRAK1, TRAM1, TRH, TRIL, TRIM24, TRIM3, TRIM44, TRIM52, TRIM55, TRIM56, TRIM60, TRIM61, TRIM71, TRMT6, TRPC1, TRPC4AP, TRPC6, TRPM2, TRPT1, TRPV4, TSN, TSNAX, TSPAN2,
TSPAN5, TSSK6, TTC17, TTC7A, TTC9B, TTF1, TTYH3, TUB, TUBB3, TUBE1, TUG1, TULP1, TUT7, TWF2, TXNL1, UBA2, UBA5, UBB, UBE3D, UBIAD1, UCHL1, UCMA, UCN3, UGT1A5, UGT2B10,
ULK1, UMOD, UNCX, UPP1, UQCC2, URI1, USF2, USP13, USP14, USP28, USP38, USP49, USPL1, UVRAG, UVSSA, VANGL1, VCL, VIRMA, VMO1, VPS13B, VPS18, VPS36, VPS4A, VPS8, VSIG8,
VSTM5, VSX2, VWA1, WASF2, WDR20, WDR26, WDR36, WDR70, WDR75, WEE1, WFDC1, WNK1, WNT10A, WNT2B, WNT6, WNT8B, WRAP53, WSB2, WT1, WWP1, XRCC5, XRN2, YIPF5, YTHDC1, YY1,
ZBTB14, ZBTB18, ZBTB24, ZBTB39, ZBTB40, ZBTB41, ZBTB7C, ZBTB8B, ZC2HC1A, ZC3H14, ZCCHC3, ZCWPW1, ZDHHC11, ZDHHC14, ZDHHC4, ZEB1, ZFAND4, ZFHX3, ZFP36L1, ZFYVE16, ZFYVE27, ZHX3, ZIC1, ZIC2, ZMAT2,
ZMIZ1, ZMYM2, ZMYM6, ZNF12, ZNF184, ZNF23, ZNF24, ZNF267, ZNF274, ZNF280D, ZNF286A, ZNF287, ZNF318, ZNF398, ZNF442, ZNF445, ZNF467, ZNF48, ZNF503, ZNF516, ZNF518A, ZNF541, ZNF546, ZNF560, ZNF566,
ZNF585A, ZNF592, ZNF616, ZNF629, ZNF655, ZNF658, ZNF665, ZNF667, ZNF668, ZNF729, ZNF777, ZNF780A, ZNF780B, ZNF787, ZNF790, ZNF791, ZNF878, ZNF91, ZNFX1, ZP2, ZRANB1, ZRANB2, ZRSR2P1, ZSCAN2, ZSCAN20,
ZSCAN25, ZSCAN5B, ZSWIM2, ZSWIM4, ZUP1, ZYG11B, ZYX
